Organism: Xenopus laevis
Source: Alliance of Genome Resources disease annotations
Evidence codes: IEA electronic annotation

Associated genes (1):
- prom1.L (prominin 1 L homeolog): implicated via orthology, IEA based on PROM1 (Hsa)

Disease: cone-rod dystrophy 12
A cone-rod dystrophy that has material basis in homozygous or heterozygous mutation in the PROM1 gene on chromosome 4p15.
Identifier: DOID:0111019
Synonyms: CORD12
Parent terms: is a cone-rod dystrophy
